Reduced protein C activity
Homo sapiens, Human Phenotype Ontology gene annotations

An abnormality of coagulation related to a decreased concentration of vitamin K-dependent protein C. Protein C is activated to protein Ca by thrombin bound to thrombomodulin. Activated protein C degrades factors VIIIa and Va.

Identifier: HP:0005543
Synonyms: Protein C deficiency
Parent terms: is a Abnormality of the protein C anticoagulant pathway

Genes with this phenotype in their diseases (10):
- ALG12 (ALG12 alpha-1,6-mannosyltransferase): ALG12-CDG (ORPHA:79324, frequent)
- ALG6 (ALG6 alpha-1,3-glucosyltransferase): ALG6-CDG (ORPHA:79320, occasional)
- ALG8 (ALG8 alpha-1,3-glucosyltransferase): ALG8-CDG (ORPHA:79325, occasional)
- B4GALT1 (beta-1,4-galactosyltransferase 1): B4GALT1-CDG (ORPHA:79332, frequent)
- DPM1 (dolichyl-phosphate mannosyltransferase subunit 1, catalytic): congenital disorder of glycosylation type 1E (OMIM:608799); DPM1-CDG (ORPHA:79322, frequent)
- GGCX (gamma-glutamyl carboxylase): vitamin K-dependent clotting factors, combined deficiency of, type 1 (OMIM:277450, 1/4); Hereditary combined deficiency of vitamin K-dependent clotting factors (ORPHA:98434, frequent)
- MPI (mannose phosphate isomerase): MPI-CDG (ORPHA:79319, frequent)
- NGLY1 (N-glycanase 1): Alacrimia-choreoathetosis-liver dysfunction syndrome (ORPHA:404454, occasional)
- PROC (protein C, inactivator of coagulation factors Va and VIIIa): thrombophilia due to protein C deficiency, autosomal recessive (OMIM:612304, 9/9); thrombophilia due to protein C deficiency, autosomal dominant (OMIM:176860)
- VKORC1 (vitamin K epoxide reductase complex subunit 1): Hereditary combined deficiency of vitamin K-dependent clotting factors (ORPHA:98434, frequent)
